lactate catabolic process
Macaca mulatta, Gene Ontology annotations

The chemical reactions and pathways resulting in the breakdown of lactate.

Identifier: GO:1903457
Synonyms: lactate breakdown; lactate catabolism; lactate degradation
Parent terms: is a lactate metabolic process; is a monocarboxylic acid catabolic process
Aspect: biological process
Evidence codes: IBA biological aspect of ancestor; IEA electronic annotation

Genes annotated directly (1):
- LDHD (lactate dehydrogenase D): involved in, IBA; IEA
